positive regulation of cell cycle G2/M phase transition
Candida parapsilosis CDC317, Gene Ontology annotations

Any signaling pathway that activates or increases the activity of a cell cycle cyclin-dependent protein kinase to modulate the switch from G2 phase to M phase of the cell cycle.

Identifier: GO:1902751
Synonyms: up regulation of cell cycle G2/M phase transition; up-regulation of cell cycle G2/M phase transition; upregulation of cell cycle G2/M phase transition
Parent terms: is a positive regulation of cell cycle phase transition; is a regulation of cell cycle G2/M phase transition
Regulates: positively regulates cell cycle G2/M phase transition
Child terms with annotated genes: positive regulation of G2/M transition of mitotic cell cycle (11)
Aspect: biological process
Evidence codes: IEA electronic annotation

Genes annotated directly (1):
- MIH1 (putative tyrosine protein phosphatase): acts upstream of or within, IEA

Further genes annotated to more specific terms (11):
CDC5 CLB2 CPAR2_102450 CPAR2_704020 DBF2 GIN4 HOG1 IPL1 KIN3 PTP1 RIM15
